Disease: ataxia-oculomotor apraxia 4
Species: Xenopus tropicalis
Database: Alliance of Genome Resources disease annotations
Description: An autosomal recessive cerebellar ataxia that is characterized by onset of dystonia and ataxia in the first decade and that has material basis in homozygous or compound heterozygous mutation in the PNKP gene on chromosome 19q13.
Identifier: DOID:0081383
Synonyms: AOA4; ataxia-oculomotor apraxia type 4; ataxia with oculomotor apraxia type 4
Parent terms: is a autosomal recessive cerebellar ataxia; is a apraxia; is a ataxia telangiectasia; is a Hereditary Eye Diseases
Evidence codes: IEA electronic annotation

Associated genes (1):
- pnkp (polynucleotide kinase 3'-phosphatase): implicated via orthology, IEA based on PNKP (Dme), PNKP (Hsa)
